7-methylguanosine mrna capping
Homo sapiens, Harmonizome dataset GO Biological Process Annotations 2015

Addition of the 7-methylguanosine cap to the 5' end of a nascent messenger RNA transcript. (Gene Ontology, GO_0006370)

Link: http://amigo.geneontology.org/amigo/term/GO:0006370
Set type: biological process

Genes (30):
CCNH CDK7 CMTR1 CMTR2 ERCC2 ERCC3 GTF2F1 GTF2F2 GTF2H1 GTF2H3 GTF2H4 MNAT1 NCBP1 NCBP2 POLR2A POLR2B POLR2C POLR2D POLR2E POLR2F POLR2G POLR2H POLR2I POLR2J POLR2K
POLR2L RAMAC RNGTT RNMT SUPT5H
